epithelial structure maintenance (GO:0010669)
Drosophila melanogaster, FlyEnrichr library GO Biological Process 2018

Set type: genes annotated to a Gene Ontology biological process

Genes (17):
Csk, cv-c, Egfr, if, IKKepsilon, Lac, mew, Mkp3, mys, peb, Pi3K59F, rhea, rho, shg, tsr, Vps15, Vps25
